developmental and epileptic encephalopathy 115
Mus musculus, Alliance of Genome Resources disease annotations

A developmental and epileptic encephalopathy that is characterized by severe developmental delay and epileptic encephalopathy, massive reduction of white matter, hypo-/aplasia of the corpus callosum, neurodevelopmental arrest, and early death and that has material basis in homozygous or compound heterozygous mutation in the SNF8 gene on chromosome 17q21.

Identifier: DOID:0051087
Synonyms: DEE115
Parent terms: is a autosomal recessive disease; is a developmental and epileptic encephalopathy
Evidence codes: IEA electronic annotation

Associated genes (1):
- Snf8 (SNF8, ESCRT-II complex subunit, homolog (S. cerevisiae)): implicated via orthology, IEA based on SNF8 (Hsa)
